# MET activates PI3K AKT signaling

Organism: Rattus norvegicus
Source: Reactome, Enrichment Map gene sets
Note: members projected from human orthologs

Genes (6):
- Pik3ca (phosphatidylinositol-4,5-bisphosphate 3-kinase, catalytic subunit alpha)
- Gab1 (GRB2-associated binding protein 1)
- Hgf (hepatocyte growth factor)
- Pik3r1 (phosphoinositide-3-kinase regulatory subunit 1)
- Met (MET proto-oncogene, receptor tyrosine kinase)
- Grb2 (growth factor receptor bound protein 2)

Identifier: 10186733
